GO term: protein heterooligomerization
Species: Arabidopsis thaliana
Database: Gene Ontology annotations
Description: The process of creating protein oligomers, compounds composed of a small number, usually between three and ten, of component monomers that are not all identical. Oligomers may be formed by the polymerization of a number of monomers or the depolymerization of a large protein polymer.
Identifier: GO:0051291
Synonyms: protein heterooligomer assembly; protein heterooligomer biosynthesis; protein heterooligomer biosynthetic process; protein heterooligomer formation
Parent terms: is a protein complex oligomerization
Child terms with annotated genes: protein heterotetramerization (1); protein heterotrimerization (3)
Aspect: biological process
Evidence codes: IDA direct assay; IEA electronic annotation

Genes annotated directly (2):
- SUN1 (SAD1/UNC-84 domain protein 1): involved in, IDA PMID:19807882; IEA
- SUN2 (SAD1/UNC-84 domain protein 2): involved in, IDA PMID:19807882; IEA

Further genes annotated to more specific terms (4):
ALB3, CAO, CPN20, CPSRP54
